Organism: Mus musculus
Source: Enrichr library MGI Mammalian Phenotype Level 4 2024
Set type: genes associated with a phenotype
Resource: http://www.informatics.jax.org/

Genes (12):
- Card14 (caspase recruitment domain family, member 14)
- Cst6 (cystatin E/M)
- Ctsl (cathepsin L)
- Dgat2 (diacylglycerol O-acyltransferase 2)
- Foxp3 (forkhead box P3)
- Itgb2 (integrin beta 2)
- Krt2 (keratin 2)
- Lamc2 (laminin, gamma 2)
- Lbr (lamin B receptor)
- Lmna (lamin A)
- Scd1 (stearoyl-Coenzyme A desaturase 1)
- Tmem79 (transmembrane protein 79)

Gene list: Orthokeratosis MP:0009675
